JAK3
Homo sapiens, Harmonizome dataset PhosphoSitePlus Substrates of Kinases

Janus kinase 3. The protein encoded by this gene is a member of the Janus kinase (JAK) family of tyrosine kinases involved in cytokine receptor-mediated intracellular signal transduction. It is predominantly expressed in immune cells and transduces a signal in response to its activation via tyrosine phosphorylation by interleukin receptors. Mutations in this gene are associated with autosomal SCID (severe combined immunodeficiency disease). [provided by RefSeq, Jul 2008] (NCBI Entrez Gene Database, 3718)

Link: http://www.ncbi.nlm.nih.gov/gene/3718
Set type: kinase
Association: substrate-kinase associations from low-throughput or high-throughput phosphoproteomics data
Measurement: association by data aggregation

Genes (9):
- STAT5A (signal transducer and activator of transcription 5A)
- ELAVL1 (ELAV like RNA binding protein 1)
- JAK1 (Janus kinase 1)
- SIGLEC10 (sialic acid binding Ig like lectin 10)
- NFATC1 (nuclear factor of activated T cells 1)
- JAK3 (Janus kinase 3)
- STAT1 (signal transducer and activator of transcription 1)
- SHC1 (SHC adaptor protein 1)
- PLD2 (phospholipase D2)
